# Parasolitary nucleus

Organism: Mus musculus
Source: Enrichr library Allen Brain Atlas
Set type: genes expressed above or below the brain average in a brain structure
Resource: http://www.brain-map.org/

Up-regulated or higher (301):
Wnt16 Gdpd3 Zfx Tagln2 Lrrc10 Pkd2l2 Ttc27 Samhd1 Lmx1a Ccdc82 Plin2 Kcna5 Agr2 Gemin5 Lrrc8e Psmf1 Phf6 Bcan Pax4 Ccl11 Bivm Pgpep1l Ghsr Ankrd61 Pkd1l2
TAZ Gata1 Ttc34 Ggn Ift74 Gpr153 Lrrc19 Angptl6 Tas2r146-ps1 Clec1a Gal Hmgb4 Atg14 Commd8 Cep170 ADSS Foxo4 Wif1 Itga11 Cdh15 DEFB116 Chm S1pr3 Ryr3 Asb2
Wdr70 Ehd4 Kcna10 Klf1 Lrriq4 Mgam Kirrel2 Slc6a13 Prg3 Aifm2 Eif5 Klhl25 Tcirg1 Mvd Haus6 Ctdp1 Gpr101 Hmmr Nmral1 Senp7 Ccdc154 C12ORF56 Dao Lhfpl2 Mad1l1 Npff
Slc4a4 Stk17b Arhgap29 Apoa5 Marchf7 Mospd3 Nrp2 Phgdh Otx2 Hmx3 Pde3b Nek11 Olig3 Pax7 Rasgrp3 Tbx6 Lrrc34 Zfp846 Ca5a Nup98 Dsc2 Psen1 Ar Brca1 Ing1
Pikfyve Tff3 Ido1 Lhfpl3 Tnfrsf14 Bhmt2 Tyw3 Ubxn7 Atp13a2 Patl2 Oat Krt35 Osbpl1a Fn1 Rnf168 Zic3 Cacna2d4 Pkd1l1 Nfatc2ip Saxo1 Hoxc4 Tcfl5 Cst7 Smarcal1 A2m
Tbc1d4 Il15ra Sdr16c5 ZNF251 Rrm2b C1galt1c1 A4galt Wfikkn1 Zmym4 Gpr22 Aif1 Or10c1 Ptch1 Tmc7 Slc18a3 Xpo5 Usp5 ZNF773 Haus1 Abca9 Rgn Slc6a16 C1ORF86 CXORF21 Bpifa3
Rhbdf1 Gabrr2 Hectd3 Mecp2 Txnrd3 Nxt2 Col8a1 Hmx1 Plekhn1 Zfp341 Cpa4 Cln8 Mbd3l1 Glipr2 Parn Tshb Lrch2 Loxl2 C16ORF58 Nmu Galr1 Fads1 Gpbp1l1 Tk2 Acsl3
Cep68 Hoxa5 Ndrg2 Sanbr Slc23a3 Fzd6 Tsc1 Nsdhl Zfhx4 Abcc9 Ywhaz Nipal4 Hoxc5 Mier3 Man1b1 Celsr1 Ubfd1 Ghr Tbx21 Slc7a11 Mavs Or51e1 Tmod3 Rem1 Sncaip
Gpx5 Scgn Ccdc15 Ccl17 Tmem192 Tmem43 Lrit2 Tmem39a Cd3e Nrl Myo7a Gfra3 Als2 Gpr75 Sumo3 Asb12 Art5 Slc13a2 Vrtn Ptov1 Plekhg2 Kat5 Il4ra Gjb3 Etv3
Atp1b4 Ly6g6c Vwf Phox2a C3ORF33 Dll4 Igfbp3 Tmco5a St8sia4 Akap3 Nr1i3 Nynrin Kcna7 Hoxb5 Spint4 C12ORF73 Stx2 Cd80 Mybpc3 Cst11 F11r Helt Sat2 Taar9 Txn1
Mrpl22 Plac8 Rbms3 Myot Crispld2 Itpkb Eif3f Zfp786 Lsp1 Fyttd1 Hoxa2 Tyms Leprot Cngb3 Pcsk4 Cimip2b Msgn1 Gprin2 Mylk Atg16l2 Xpnpep2 Taf5 Trpv1 Klkb1 Hoxb2
Grem2 Klhl14 Lhx1 Galnt12 Ddx11 Mfap5 Il12rb1 Nus1 C16ORF62 S100a6 Rgs10 Rgs5 Slc39a11 Fastkd2 Prpf3 C12ORF29 Slc34a2 Sec31b Mafk Ints11 Elf4 Caprin2 Hoxa4 Chrnb1 Fech

Down-regulated or lower (300):
Abhd16a, Accs, Acp2, Agxt, Ahsa1, Aif1l, Airim, Akap10, Alg3, Amacr, Ambn, Anxa13, Apip, Arf6, Arsk, Aspdh, Atg13, Atp1b1, Aup1, Avpi1, B3galnt1, B3gnt3, Bcl2l10, Bcl2l14, Bcl2l2,
Bhlha15, Blk, Bnip2, Brox, Bspry, C10ORF32, C11ORF24, C12ORF10, C14ORF39, C16ORF70, C17ORF58, C19ORF70, C1ORF54, C5ORF30, Capg, Catsperg2, Cbx2, Ccdc77, Ccnb1, Cd40, Cd86, Cdc42ep1, Cdc42ep2, Cdca7, Cenpm,
Cgrrf1, Chac2, Clcnkb, Cnot10, Cog2, Cog8, Commd3, Comt, Copb1, Cort, Cox7a2, Cryz, Cwf19l1, Cxcl17, CYP3A5, Dcaf12, Deaf1, Derl1, Dhx30, Diaph3, Dmrta1, Dnajb11, Dolk, Dpagt1, Dtx2,
Dync1li1, Ect2, Edf1, Eef1g, Efcab5, Eif3b, Eif3m, Eif4enif1, Ell, Enox1, Epm2aip1, Eps8l2, Erlec1, Esco1, Esm1, Exosc7, FAHD2B, Fam20b, Fam98c, Fanci, Farp2, Fbxo32, Fbxo45, Fermt1, Fgf3,
Flcn, Fmo2, Gamt, Gast, Gin1, Gnmt, Gnpat, Gps1, Grhl1, Gstcd, Gtf2f2, Gtf3a, Hacl2, Hbs1l, Heatr6, Hgfac, Hook2, Hsd17b4, Hsd3b2, Hyal1, Ifit1bl2, Igf2bp1, Il18, Il1r2, Il23a,
Il4, Isca1, Itgae, Katnal1, Kcnk10, KIAA0020, Klhdc4, Kmt5b, Kras, Lect2, Lefty1, Lmbr1, Lox, Lrrc40, Ltv1, Lyrm2, Mbl2, Mcoln2, Mdfi, Med27, Meltf, Mettl22, Mettl25b, Mettl8, Mgst1,
Mical2, Miox, Mmadhc, Mmp8, Morc1, Mpg, Mprip, Mrpl12, Mrpl30, Mrpl36, Mrps16, Mtif2, Mtmr10, Myl6b, Nans, Nck2, Ndufb11, Nedd4l, Nexn, Nipal2, Nkd1, Nono, Nop16, Nox4, Npepps,
Nrap, Nsun4, Nudc, Nudt1, Nxnl1, Nxt1, Ocm, Oip5, Olah, Padi6, Pafah1b2, Pank3, Pdc, Pdzd4, Pecr, Pex3, Pglyrp1, Pigyl, Pik3r6, Plec, Plekhf1, Plpp5, Poglut2, Polr2h, Proc,
Prr12, Psmb8, Pum1, Qpct, Rab24, Rab27a, Rabl2, Rcc1, Reep3, Rexo2, Rfesd, Rgmb, Rhebl1, Riok2, Rmnd1, Rnasek, Rnf141, Rnf144b, Rnf180, Rnf2, Rpap2, Rps15, Rsu1, Sar1a, Sav1,
Sds, Scly, Sdhaf4, Sdhc, SERPINA1, SERPINB4, Serpinc1, Sgce, Sh3bp2, Sh3yl1, Shmt1, Sirt3, Sirt6, Slc15a2, Slc16a9, Slc34a3, Slc41a2, Smc5, Smpd4, Snrnp70, Spats2, Spp2, Srpk3, Srpx2, Ssx2ip,
St6gal1, Stat6, Stim1, Sult1b1, Sult1c2, Taf6l, Tagap, Tapbpl, Tars1, Tbc1d13, Tcea1, Tdrd3, Tex13a, Tgm4, Tlcd4, Tlr6, Tm9sf1, Tmbim6, Tmem168, Trafd1, Trappc9, Trp53rkb, Tspan10, Tspyl1, Tubg2,
Twsg1, Ube2h, Ube2i, Ucp2, Uhrf1, Upp2, Utp4, Vma22, Vps37c, Vti1b, Washc3, Wdr5, Xpo1, Xrcc2, Yipf4, Yipf5, Zdhhc12, Zfand6, Zfp410, Zfp422, Zfpl1, Zfyve28, ZNF644, Zscan20, Zswim1
